Organism: Homo sapiens
Source: Harmonizome dataset GO Biological Process Annotations 2025
Set type: biological process
Association: gene-biological process associations from curated gene annotations
Measurement: association by literature curation

Genes (7):
CTTNBP2NL NDFIP1 NDFIP2 OSR1 PPIF STK39 WWP2

Gene set: negative regulation of transporter activity
Any process that stops or reduces the activity of a transporter. (Gene Ontology, GO_0032410)
Link: http://amigo.geneontology.org/amigo/term/GO:0032410
